negative regulation of nuclear-transcribed mRNA catabolic process, nonsense-mediated decay
Canis lupus familiaris, Gene Ontology annotations

Any process that stops, prevents or reduces the frequency, rate or extent of nuclear-transcribed mRNA catabolic process, nonsense-mediated decay.

Identifier: GO:2000623
Synonyms: negative regulation of mRNA breakdown, nonsense-mediated decay; negative regulation of mRNA catabolic process, nonsense-mediated; negative regulation of mRNA catabolism, nonsense-mediated; negative regulation of mRNA degradation, nonsense-mediated decay; negative regulation of nonsense-mediated mRNA decay; negative regulation of nuclear mRNA catabolic process, nonsense-mediated decay
Parent terms: is a negative regulation of mRNA catabolic process; is a regulation of nuclear-transcribed mRNA catabolic process, nonsense-mediated decay
Regulates: negatively regulates nuclear-transcribed mRNA catabolic process, nonsense-mediated decay
Aspect: biological process
Evidence codes: IEA electronic annotation

Genes annotated directly (2):
- DHX34 (DExH-box helicase 34): involved in, IEA
- HNRNPAB (heterogeneous nuclear ribonucleoprotein A/B): involved in, IEA
